Disease: holoprosencephaly 3
Species: Drosophila melanogaster
Database: Alliance of Genome Resources disease annotations
Description: A holoprosencephaly that has material basis in heterozygous mutation in the SHH gene on chromosome 7q36.
Identifier: DOID:0110875
Synonyms: HLP3; HPE3
Parent terms: is a autosomal dominant disease; is a holoprosencephaly
Evidence codes: IEA electronic annotation

Associated genes (1):
- hh (hedgehog): implicated via orthology, IEA based on SHH (Hsa), Shh (Mmu)
